# Alpha-Thalassemia

Organism: Homo sapiens
Source: Enrichr library Rare Diseases GeneRIF ARCHS4 Predictions
Set type: genes associated with a disease
Resource: https://www.ncbi.nlm.nih.gov/gene/about-generif

Genes (200):
DNM2, FECH, ADAM8, SUN2, DHX34, TBC1D2B, ITGAX, LYN, LILRB3, ANK1, ERMAP, TLR8, PIM1, NCOA4, NIBAN1, SPI1, GRK6, WDTC1, SMAP2, UPF1, IGF2R, EHBP1L1, AHSP, SBNO2, CMTR1,
MGAT1, MPP1, TCIRG1, GYPC, TGFB1, MCL1, TMBIM1, CHST15, CYP4F3, IL17RA, MYO1F, SP1, NADK, R3HDM4, AC018755.18, PLCB2, RPS6KA1, PPP1R18, IRAK3, UBN1, FBRS, TNFRSF10C, STXBP2, NFAM1, KHNYN,
ZDHHC18, SUPT6H, PPM1F, ATG2A, TLN1, DYSF, PICALM, ZSWIM8, IFIT1B, SLC6A6, GNAI2, STX11, SPTA1, MAPKAPK2, USP15, STK11, TFE3, FOXO4, TMEM164, GRK2, REXO1, KEL, AP5B1, FERMT3, GTPBP2,
CPPED1, NBEAL2, MYH9, NCF1B, NCF4, RBM38, PTPRJ, ARHGEF2, CHST11, TMEM127, GYPA, OGFR, ABTB1, PPP6R1, ABCB10, CTSS, SIGLEC9, DIAPH1, TEP1, CEBPB, RANBP10, NFE2, RXRA, MED25, TYK2,
XK, MXD1, GMIP, ARAP1, TRAPPC14, STAT5B, NATD1, WNK1, KLF13, XPO7, EIF2AK1, TREML2, LPIN2, LDB1, TRIM10, THEMIS2, LILRB2, ABCA7, OSBP2, UBR4, FMNL1, ZYX, PRKCD, TRAPPC10, ADIPOR1,
HEMGN, SIGLEC5, HBM, HBB, VSIR, VASP, AQP9, ANXA11, HBA1, RNF149, TLR2, PBX2, NUCB1, TRIM25, MAP3K11, ELL, ITGAM, TLR4, MAN2A2, TSPO2, STAT6, MAP3K3, MSN, MAPK14, MARCHF8,
BMP2K, TAL1, TMEM63B, FURIN, NCF2, DMTN, FBXO7, ELF4, SEC14L1, CTDSP1, TGOLN2, WAS, ARHGAP27, SLC25A37, RARA, PACSIN2, CEACAM3, GLT1D1, BCL6, BLVRB, BCL2L1, GAK, SSH2, STOM, DOCK8,
IL6R, TNFRSF1B, MYO9B, CSF2RB, PLEKHO2, ARRB2, UNC13D, HCK, MAP2K3, WDR26, SLC12A6, ISY1-RAB43, XPO6, LRP10, ACSL1, EPB42, KDM5C, APOBR, FPR2, ZNF592, WDR81, STAT5A, STK40, MOB3C, ADGRE2
